# medial ganglionic eminence mantle zone

Organism: Mus musculus
Source: Alliance of Genome Resources curated wild-type expression
Aspect: anatomical structure

Genes expressed here (18):
- Nkx2-1 (NK2 homeobox 1): (TS21, RNA in situ) PMID:11050125; (TS21, RNA in situ) PMID:10101124
- Sp5 (trans-acting transcription factor 5): (TS21, RNA in situ) PMID:17509151
- Robo1 (roundabout guidance receptor 1): (TS21, immunohistochemistry) PMID:18054781
- Gbx2 (gastrulation brain homeobox 2): (TS21, RNA in situ) PMID:9389446; (TS21, RNA in situ) PMID:9570771; 3 more
- Ptprd (protein tyrosine phosphatase receptor type D): (TS20, RNA in situ) PMID:24642863
- Btbd9 (BTB domain containing 9): (TS20, RNA in situ) PMID:24642863
- Adamts5 (ADAM metallopeptidase with thrombospondin type 1 motif 5): (TS22, RNA in situ) PMID:18799682
- Gbx1 (gastrulation brain homeobox 1): (TS20, RNA in situ) PMID:12799077
- Lhx6 (LIM homeobox protein 6): (TS21, RNA in situ) PMID:22435649; (TS22, RNA in situ) PMID:20436929; 3 more
- Shh (sonic hedgehog signaling molecule): (TS20, RNA in situ) PMID:12837627; (TS21, RNA in situ) PMID:11050125; 1 more
- Cdkn1b (cyclin dependent kinase inhibitor 1B): (TS20, immunohistochemistry) PMID:23022035
- Rapgef5 (Rap guanine nucleotide exchange factor (GEF) 5): (TS22, RNA in situ) PMID:20436929; (TS20, RNA in situ) PMID:14643017
- Lhx8 (LIM homeobox protein 8): (TS20, RNA in situ) PMID:22435649; (TS21, RNA in situ) PMID:9570771; 2 more
- Map2 (microtubule-associated protein 2): (TS20, immunohistochemistry) PMID:7965042
- Map2k5 (mitogen-activated protein kinase kinase 5): (TS20, RNA in situ) PMID:24642863
- Nrp2 (neuropilin 2): (TS24, immunohistochemistry) PMID:17259176; (TS26, immunohistochemistry) PMID:17259176
- Olig2 (oligodendrocyte transcription factor 2): (TS20, RNA in situ) PMID:12837627
- Cdh8 (cadherin 8): (TS22, RNA in situ) PMID:9022055; (TS20, RNA in situ) PMID:9022055

Identifier: EMAPA:38307
Parent terms: is a ganglionic eminence mantle zone; part of medial ganglionic eminence
